SLC39A6
Homo sapiens, miEAA, NPInter mature

microRNAs (39):
hsa-miR-101-3p, hsa-miR-1178-3p, hsa-miR-1303, hsa-miR-1324, hsa-miR-139-3p, hsa-miR-186-3p, hsa-miR-302f, hsa-miR-3123, hsa-miR-3133, hsa-miR-3160-3p, hsa-miR-3163, hsa-miR-32-3p, hsa-miR-320a-3p, hsa-miR-320b, hsa-miR-320c, hsa-miR-320d, hsa-miR-320e, hsa-miR-410-3p, hsa-miR-4261, hsa-miR-4284, hsa-miR-4289, hsa-miR-494-3p, hsa-miR-518d-3p, hsa-miR-518e-3p, hsa-miR-518f-3p,
hsa-miR-519a-3p, hsa-miR-519b-3p, hsa-miR-519c-3p, hsa-miR-520c-3p, hsa-miR-522-3p, hsa-miR-523-3p, hsa-miR-526a-5p, hsa-miR-541-3p, hsa-miR-548u, hsa-miR-548v, hsa-miR-581, hsa-miR-592, hsa-miR-599, hsa-miR-92a-1-5p
